GO term: pituitary gland development
Species: Bos taurus
Database: Gene Ontology annotations
Description: The progression of the pituitary gland over time from its initial formation until its mature state. The pituitary gland is an endocrine gland that secretes hormones that regulate many other glands.
Identifier: GO:0021983
Parent terms: is a gland development; part of diencephalon development; part of endocrine system development
Aspect: biological process
Evidence codes: IEA electronic annotation

Genes annotated directly: involved in, IEA (5):
HESX1, SALL1, PROP1, A0AAA9SKG6, SIX3
